Gene set: bcl-2 complex
Species: Homo sapiens
Database: Harmonizome dataset COMPARTMENTS Text-mining Protein Localization Evidence Scores
Description: A homodimeric protein complex consisting of BCL-2, a member of the Bcl-2 family of anti- and proapoptotic regulators. (Gene Ontology, GO_0097148)
Set type: cellular component
Association: protein-cellular component associations from automated text-mining of biomedical literature
Measurement: association by text-mining

Genes (28):
- BECN1 (beclin 1)
- DRAM1 (DNA damage regulated autophagy modulator 1)
- EGLN3 (egl-9 family hypoxia inducible factor 3)
- ITPR2 (inositol 1,4,5-trisphosphate receptor type 2)
- UVRAG (UV radiation resistance associated)
- SQSTM1 (sequestosome 1)
- BAD (BCL2 associated agonist of cell death)
- NR4A1 (nuclear receptor subfamily 4 group A member 1)
- RNASEL (ribonuclease L)
- NRAS (NRAS proto-oncogene, GTPase)
- S100A8 (S100 calcium binding protein A8)
- ROCK1P1 (Rho associated coiled-coil containing protein kinase 1 pseudogene 1)
- BCL2L1 (BCL2 like 1)
- HSPD1 (heat shock protein family D (Hsp60) member 1)
- BAX (BCL2 associated X, apoptosis regulator)
- KRAS (KRas proto-oncogene, GTPase)
- MAPK8 (mitogen-activated protein kinase 8)
- ROCK1 (Rho associated coiled-coil containing protein kinase 1)
- IDH1 (isocitrate dehydrogenase (NADP(+)) 1)
- COL18A1 (collagen type XVIII alpha 1 chain)
- ITPR3 (inositol 1,4,5-trisphosphate receptor type 3)
- VDAC1 (voltage dependent anion channel 1)
- CASP3 (caspase 3)
- ITPR1 (inositol 1,4,5-trisphosphate receptor type 1)
- HRAS (HRas proto-oncogene, GTPase)
- PAK1 (p21 (RAC1) activated kinase 1)
- CDSN (corneodesmosin)
- IDH2 (isocitrate dehydrogenase (NADP(+)) 2)
